CROT
Homo sapiens, Harmonizome dataset Pathway Commons Protein-Protein Interactions

carnitine O-octanoyltransferase. This gene encodes a member of the carnitine/choline acetyltransferase family. The encoded protein converts 4,8-dimethylnonanoyl-CoA to its corresponding carnitine ester. This transesterification occurs in the peroxisome and is necessary for transport of medium- and long- chain acyl-CoA molecules out of the peroxisome to the cytosol and mitochondria. The protein thus plays a role in lipid metabolism and fatty acid beta-oxidation. Alternatively spliced transcript variants have been described.[provided by RefSeq, Jan 2009] (NCBI Entrez Gene Database, 54677)

Link: http://www.ncbi.nlm.nih.gov/gene/54677
Set type: interacting protein
Association: protein-protein associations from low-throughput or high-throughput protein-protein interaction data
Measurement: association by data aggregation

Genes (132):
ADRA1B, AGA, AHSG, ALB, AMPD3, AP1M1, AP4E1, APOA1, APOA2, APOA4, APOC1, APOC2, APOC3, APOE, ATM, BBC3, CABLES1, CACNA1I, CAMTA1, CDC45, CDCP1, CEP44, CFB, CFD, CFH,
CHKB, CLCA2, CNOT1, CRB1, CST3, DCC, DCD, DDB1, DERL1, DGKG, DICER1, DMD, DSTN, EXOC6, F2, F7, FGA, FN1, GABBR1, GARIN5B, GCN1, GFAP, GJC2, GRAP2, GSN,
HBA2, HNF4A, HP, HPX, IGDCC4, IGHG1, IGKC, ITGA2, ITGB5, ITIH1, JARID2, KCNMA1, KIAA0232, KLK3, KRT1, KRT10, KRT13, KRT14, KRT16, KRT5, KRT6A, KRT6B, KRT9, LAT, LDB3,
MIA2, MYL4, MYLK3, NCOA3, NLRC4, NPHS1, OBSL1, OR2T6, OR3A2, OR8D2, PALB2, PCDH1, PCED1B, PDE4B, PDZRN4, PEG3, PEX5, PF4V1, PHC3, PLA2G4F, PLAG1, PPBP, PRSS1, PRSS3, QTRT2,
RANBP2, RANBP3, RESF1, RLF, RYR2, SACS, SCAF1, SCN5A, SERPING1, SETX, SGO2, SH3BP5, SLA2, SLC1A5, SLC25A13, SLC9A8, SORBS3, SPAST, SPATA31A7, ST13, TAF1, THRAP3, TIAM1, TLN2, TRAPPC11,
TSC22D1, TTN, TTPAL, TTR, UBC, ZNF232, ZNF292
